nuclear receptor activity
Sus scrofa, Gene Ontology annotations

A DNA-binding transcription factor activity regulated by binding to a ligand that modulates the transcription of specific gene sets transcribed by RNA polymerase II. Nuclear receptor ligands are usually lipid-based (such as a steroid hormone) and the binding of the ligand to its receptor often occurs in the cytosol, which leads to its translocation to the nucleus.

Identifier: GO:0004879
Synonyms: ligand-activated sequence-specific DNA binding RNA polymerase II transcription factor activity; RNA polymerase II transcription factor activity, ligand-activated sequence-specific DNA binding
Parent terms: is a DNA-binding transcription factor activity, RNA polymerase II-specific; is a signaling receptor activity; is a ligand-modulated transcription factor activity
Child terms with annotated genes: nuclear steroid receptor activity (18); bile acid nuclear receptor activity (2)
Aspect: molecular function
Evidence codes: IBA biological aspect of ancestor; IDA direct assay; IEA electronic annotation; ISS sequence or structural similarity

Genes annotated directly (6):
- VDR (vitamin D receptor): enables, IEA; ISS; IBA
- AR (androgen receptor): enables, IEA; ISS; IBA
- ARNT (aryl hydrocarbon receptor nuclear translocator): contributes to, IEA
- NR3C1 (nuclear receptor subfamily 3 group C member 1): enables, IBA; IEA; ISS
- PPARG (peroxisome proliferator activated receptor gamma): enables, IDA PMID:16239304; IEA
- THRA (thyroid hormone receptor alpha): enables, IEA; ISS; IBA

Genes annotated directly: enables, IBA (12):
NR3C2, HNF4G, NR2E3, NR1D2, ESRRA, NR2F1, NR1D1, AHRR, NR2F6, NR2E1, NR6A1, NR2C1

Genes annotated directly: enables, IEA (14):
- NKX3-1 (NK3 homeobox 1)
- NR1H3 (nuclear receptor subfamily 1 group H member 3)
- NR4A1 (nuclear receptor subfamily 4, group A, member 1)
- NR4A2 (nuclear receptor subfamily 4 group A member 2)
- NR4A3 (nuclear receptor subfamily 4 group A member 3)
- NR5A1 (nuclear receptor subfamily 5 group A member 1)
- NR5A2 (nuclear receptor subfamily 5 group A member 2)
- POU5F1 (POU class 5 homeobox 1)
- RARB (retinoic acid receptor beta)
- RARG (retinoic acid receptor gamma)
- RORA (RAR related orphan receptor A)
- RORB (RAR related orphan receptor B)
- RORC (RAR related orphan receptor C)
- SREBF1 (sterol regulatory element binding transcription factor 1)

Genes annotated directly: enables, IEA; IBA (9):
ESRRG, NR1H2, NR1H4, PPARA, PPARD, ESR2, NR1I2, THRB, RARA

Genes annotated directly: enables, IBA; IEA (9):
AHR, PGR, NR2F2, RXRA, RXRB, NR1I3, ESR1, HNF4A, RXRG

Further genes annotated to more specific terms (7):
- ABHD2 (abhydrolase domain containing 2, acylglycerol lipase)
- ESRRB (estrogen related receptor beta)
- GPER1 (G protein-coupled estrogen receptor 1)
- OR51E2
- PAQR7 (progestin and adipoQ receptor family member 7)
- PAQR8 (progestin and adipoQ receptor family member 8)
- PDE3A (phosphodiesterase 3A)
